Organism: Mus musculus
Source: MSigDB 2026.2.Mm, Mammalian Phenotype Ontology

Members (28):
Chrd, Twist2, Lama5, Lmna, Ndst1, Crkl, Hmx1, Fgfr1, Prrx1, Cdh23, Tcf15, Foxh1, Tbx1, Cisd2, Kras, Gli3, Hic1, Tbx15, Htt, Tcof1, Ednra, Zic3, Bmp5, Twsg1, Pax6,
Ncoa3, Lrba, Kat6b

Gene set: MP_ABNORMAL_EAR_POSITION
anomaly in the space between or the placement of the outer ears
Exact source: MP:0000023
